microRNA set: Mechanoregulation and pathology of YAP/TAZ via Hippo and non-Hippo mechanisms
Species: Homo sapiens
Database: miEAA, miRPathDB WikiPathways mature

microRNAs (23):
- hsa-miR-221-3p
- hsa-miR-203a-3p
- hsa-miR-145-5p
- hsa-miR-9-3p
- hsa-miR-744-5p
- hsa-miR-5572
- hsa-miR-888-5p
- hsa-miR-7-1-3p
- hsa-miR-548at-5p
- hsa-miR-33a-5p
- hsa-miR-7109-3p
- hsa-miR-605-5p
- hsa-let-7c-5p
- hsa-miR-3972
- hsa-miR-7-2-3p
- hsa-miR-326
- hsa-miR-4698
- hsa-miR-141-3p
- hsa-miR-1202
- hsa-miR-5094
- hsa-let-7a-5p
- hsa-miR-33b-5p
- hsa-miR-548n
